GO term: nucleobase-containing compound metabolic process
Species: Nakaseomyces glabratus CBS 138
Database: Gene Ontology annotations
Description: Any cellular metabolic process involving nucleobases, nucleosides, nucleotides and nucleic acids.
Identifier: GO:0006139
Synonyms: cellular nucleobase, nucleoside, nucleotide and nucleic acid metabolic process; cellular nucleobase, nucleoside, nucleotide and nucleic acid metabolism; nucleobase, nucleoside, nucleotide and nucleic acid metabolism
Parent terms: is a primary metabolic process
Child terms with annotated genes: nucleobase-containing compound biosynthetic process (287); nucleobase-containing compound catabolic process (51); nucleobase-containing small molecule metabolic process (81); nucleic acid metabolic process (444)
Aspect: biological process
Further genes annotated only to more specific terms: 519
Evidence codes: IEA electronic annotation

Genes annotated directly: acts upstream of or within, IEA (8):
ADK1 CAGL0E02585g CAGL0J08800g CAGL0L04774g CAGL0L08844g CAGL0L10120g CAGL0L11902g CAGL0L11924g
